Organism: Rattus norvegicus
Source: Gene Ontology annotations
Aspect: biological process
Evidence codes: IDA direct assay; ISO sequence orthology

Genes annotated directly (5):
- Ezr (ezrin): involved in, ISO
- Myo1a (myosin IA): acts upstream of or within, ISO
- Nherf1 (NHERF family PDZ scaffold protein 1): involved in, ISO
- Rdx (radixin): acts upstream of or within, ISO
- Stx2 (syntaxin 2): involved in, IDA PMID:12464668

Shown not to apply (3):
- Ezr : involved in, ISO
- Pls1 (plastin 1): involved in, ISO
- Vil1 (villin 1): involved in, ISO

Further genes annotated to more specific terms (1):
- Espn (espin)

GO term: microvillus assembly
Formation of a microvillus, a thin cylindrical membrane-covered projection on the surface of a cell.
Identifier: GO:0030033
Parent terms: is a microvillus organization; is a plasma membrane bounded cell projection assembly
Child terms with annotated genes: microvillar actin bundle assembly (2)
